PD005261
Homo sapiens, Probes & Drugs

Targets (5):
- CDK2 (cyclin dependent kinase 2): biochemical pActivity 5.82
- JUN (Jun proto-oncogene, AP-1 transcription factor subunit): cellular pActivity 6.15
- MAPK9 (mitogen-activated protein kinase 9): biochemical pActivity 7.6
- MAPK10 (mitogen-activated protein kinase 10): biochemical pActivity 7.24
- MAPK8 (mitogen-activated protein kinase 8): biochemical pActivity 7.89
